Organism: Homo sapiens
Source: Enrichr library Rummagene transcription factors
Set type: gene sets mined from supplementary tables of open-access papers
Resource: https://rummagene.com/

Genes (186):
ABTB3, ACSL3, ACVRL1, ADAP2, ADGRE2, ADGRE5, AIMP2, AMDHD2, ANTXR1, AP1B1, AP2S1, ARHGAP18, ARMH3, ARPP21, ASAH2, ASAP2, ASGR2, ASL, ATP1A2, ATP5F1E, ATP5F1EP2, BBS7, BCL2L15, BUB1B, CALM3,
CARS1, CBX4, CCDC187, CCDC88C, CD101, CGNL1, CKMT1A, CKMT1B, CLCN7, CLTA, CNTN2, COA3, COMMD9, CREB5, CTNS, CTSB, CYB5R3, DCTPP1, DCXR, DDAH2, DERA, DISP3, DSE, DYNC2LI1, EGFR,
EIF2S1, ELMOD1, EME2, ERICH3, FAXDC2, FBXL2, FCGR2A, FCGR2B, FCGR2C, FGD4, FGF23, FKBP11, FLRT2, FLT3, FLVCR2, FNDC3A, FTCD, GATA1, GNL3, GPN2, GPRASP1, GUK1, HAUS2, HCLS1, HECTD3,
HPD, IGSF23, INTS11, ITFG2, JMJD8, KCNK6, KCNMB4, KIAA1210, KIF18A, LRTOMT, LSM2, MAP2K5, MAPK9, MOB1B, MORN1, MPIG6B, MROH6, MUC17, MUSK, MYCT1, MYO10, N4BP2L1, NDUFA2, NDUFC2, NDUFC2-KCTD14,
NELFA, NETO2, NFATC1, NFATC3, NOL3, NOP16, NOTCH3, NOTCH4, OLFML3, OTX1, OXSM, P2RX1, PCNA, PDSS1, PLEKHA4, PLEKHB1, PLET1, POLD3, PPM1L, PPP2CB, PPP2R5B, PRDM6, PRICKLE4, PRRT1, PSMB3,
PTPN20, QDPR, RAMAC, RAMACL, RANBP2, RASGRF1, RGS10, RNF168, RORB, RRP9, S100A13, SAC3D1, SERINC2, SFR1, SIPA1L2, SLC10A7, SLC12A5, SLC35E1, SLC37A2, SLC7A10, SNED1, SRGAP2, ST6GAL1, STAB1, TACC1,
TAOK3, TARBP2, TBPL1, TCF25, TEC, TEDC1, TFR2, TMEM160, TMEM86B, TMEM98, TMTC4, TOMT, TRAPPC6A, TRIM54, TRMT9B, TRPV4, TXNRD2, UBE2W, UBR1, UGT8, UQCRH, UQCRHL, VEPH1, VPS13C, WASL,
WBP11, WNT5A, XIRP2, XKR6, YJU2B, YKT6, YWHAH, ZNF189, ZNF438, ZNF471, ZNF880

Gene list: PMC9942321-12916 2023 2766 MOESM1 ESM.xlsx-S9-Supplementary Table 9 DEGs Distributed Per SOM Profile In All IS Etiologies Based On Euclidean Distance GRHL3
Study: PMC9942321
